# positive regulation of programmed cell death

Organism: Xenopus tropicalis
Source: Gene Ontology annotations
Aspect: biological process
Evidence codes: IBA biological aspect of ancestor; IEA electronic annotation

Any process that activates or increases the frequency, rate or extent of programmed cell death, cell death resulting from activation of endogenous cellular processes.

Genes annotated directly (3):
- aifm1 (apoptosis inducing factor, mitochondria associated 1): acts upstream of or within, IEA
- atm (ATM serine/threonine kinase): acts upstream of or within, IEA
- htatip2 (HIV-1 Tat interactive protein 2): involved in, IBA

Further genes annotated to more specific terms (81):
- flcn (folliculin)
- casp2 (caspase 2)
- zbp1 (Z-DNA binding protein 1)
- mapk8 (mitogen-activated protein kinase 8)
- dapk1 (death associated protein kinase 1)
- gsk3a (glycogen synthase kinase 3 alpha)
- faslg (Fas ligand)
- ltb (lymphotoxin beta)
- bnip3l (BCL2/adenovirus E1B 19kDa interacting protein 3-like)
- casp6 (caspase 6)
- casp1 (caspase 1)
- styxl1 (serine/threonine/tyrosine interacting-like 1)
- bcl10 (BCL10, immune signaling adaptor)
- LOC116410220
- tpd52l1 (tumor protein D52 like 1)
- casp8 (caspase 8)
- gsk3b (glycogen synthase kinase 3 beta)
- tmem164 (transmembrane protein 164)
- bad (BCL2 associated agonist of cell death)
- nck2 (NCK adaptor protein 2)
- fzd7 (frizzled class receptor 7)
- rps3 (ribosomal protein S3)
- bid (BH3 interacting domain death agonist)
- map3k10 (mitogen-activated protein kinase kinase kinase 10)
- XB5812047 (provisional ortholog of caspase 7)
- LOC101732252 (serine/threonine-protein kinase 17A)
- mcl1 (MCL1, BCL2 family apoptosis regulator)
- dapk3 (death-associated protein kinase 3)
- tnfsf10l (tumor necrosis factor (ligand) superfamily, member 10 like)
- bcl2 (B-cell CLL/lymphoma 2)
- fbxw7 (F-box and WD repeat domain containing 7)
- diablo (diablo, IAP-binding mitochondrial protein)
- ing5 (inhibitor of growth family member 5)
- dapk2 (death-associated protein kinase 2)
- nck1 (NCK adaptor protein 1)
- sav1 (salvador family WW domain containing protein 1)
- tnfrsf12a (tumor necrosis factor receptor superfamily member 12A)
- bnip3 (BCL2/adenovirus E1B 19kDa interacting protein 3)
- rilpl1 (Rab interacting lysosomal protein-like 1)
- ptrh2 (peptidyl-tRNA hydrolase 2)
- phlda1 (pleckstrin homology-like domain, family A, member 1)
- stk3 (serine/threonine kinase 3)
- tnfsf11 (TNF superfamily member 11)
- casp9 (caspase 9)
- plekhn1 (pleckstrin homology domain containing N1)
- cradd (CASP2 and RIPK1 domain containing adaptor with death, gene 1)
- htra1 (htra serine peptidase 1)
- abl1 (ABL proto-oncogene 1, non-receptor tyrosine kinase)
- casp7 (caspase 7)
- tfpt (TCF3 (E2A) fusion partner (in childhood Leukemia))
- lats2 (large tumor suppressor kinase 2)
- bak1 (BCL2 antagonist/killer 1)
- lats1 (large tumor suppressor kinase 1)
- casp3.2 (caspase 3, gene 2)
- cd40lg (CD40 ligand (TNF superfamily, member 5, hyper-IgM syndrome))
- tgm2 (transglutaminase 2)
- stk17a (serine/threonine kinase 17a)
- tfap2b (transcription factor AP-2 beta)
- bmf (Bcl2 modifying factor)
- foxo1 (forkhead box O1)
- phlda2 (pleckstrin homology like domain family A member 2)
- aifm2 (AIF family member 2)
- bcl2l1 (BCL2 like 1)
- tnfaip8 (TNF alpha induced protein 8)
- casp10 (caspase 10)
- bcl2l2 (BCL2-like 2)
- bax (BCL2-associated X protein)
- htra2 (htra serine peptidase 2)
- ing4 (inhibitor of growth family member 4)
- dusp6 (dual specificity phosphatase 6)
- bok (BCL2 family apoptosis regulator BOK)
- tnf (tumor necrosis factor)
- lta (lymphotoxin alpha)
- rbm5 (RNA binding motif protein 5)
- melk (maternal embryonic leucine zipper kinase)
- sphk2 (sphingosine kinase 2)
- tnfsf10 (TNF superfamily member 10)
- tnfsf15 (TNF superfamily member 15)
- htra4 (htra serine peptidase 4)
- pawr (PRKC, apoptosis, WT1, regulator)
- tnfsf14 (TNF superfamily member 14)

Identifier: GO:0043068
Synonyms: up regulation of programmed cell death; up-regulation of programmed cell death; upregulation of programmed cell death
Parent terms: is a regulation of programmed cell death; is a positive regulation of cellular process
Regulates: positively regulates programmed cell death
Child terms with annotated genes: positive regulation of apoptotic process (80); positive regulation of programmed necrotic cell death (1); positive regulation of ferroptosis (1)
